Phenotype: Bilateral renal dysplasia
Species: Homo sapiens
Database: Human Phenotype Ontology gene annotations
Description: A bilateral form of developmental dysplasia of the kidney.
Identifier: HP:0012582
Parent terms: is a Renal dysplasia

Genes with this phenotype in their diseases (3):
- SON (SON DNA and RNA binding protein): ZTTK syndrome (ORPHA:500150, occasional)
- ZNF699 (zinc finger protein 699): DEGCAGS syndrome (OMIM:619488, 1/13)
- FBXO22 (F-box protein 22): Tayoun-Maawali syndrome (OMIM:621184, 1/3)
